# GOBP_CAAX_BOX_PROTEIN_MATURATION

Organism: Mus musculus
Source: MSigDB 2026.2.Mm, GO biological process

CAAX-box protein maturation

Members (8):
- Rce1 (Ras converting CAAX endopeptidase 1)
- Icmt (isoprenylcysteine carboxyl methyltransferase)
- Zmpste24 (zinc metallopeptidase, STE24)
- Fnta (farnesyltransferase, CAAX box, alpha)
- Pggt1b (protein geranylgeranyltransferase type I, beta subunit)
- Fntb (farnesyltransferase, CAAX box, beta)
- Rap1gds1 (RAP1, GTP-GDP dissociation stimulator 1)
- Usp17le (ubiquitin specific peptidase 17-like E)

Exact source: GO:0080120
